Gene set: CAS vs INT CR
Species: Homo sapiens
Database: Enrichr library Enrichr Users Contributed Lists 2020
Set type: gene lists contributed by users
Resource: https://maayanlab.cloud/Enrichr

Genes (402):
PKM, SGCG, HOXC10, CALM1, DNMT3A, MYOZ3, MYO18B, MID2, IP6K3, GORASP2, SHISA9, MEF2C, ANKRD46, CYB5R5, CAMK2A, TPI1, OR6B2, CACNB1, SLC9A2, CTRB1, MYL1, SOS2, EMC9, GANC, PPP1R9A,
SLC25A33, ENO3, COL4A4, GRB7, SERPINE2, NEO1, FLOT2, APIP, PGAM2, PRSS23, RABEP2, BHLHE41, ABLIM2, PHKB, SLC29A2, DNAJB5, MMD, PIP5K1B, PLCE1, ST8SIA5, MAST2, PIGZ, CRELD1, JPH2, TBX15,
TSPYL5, GDF9, MAPK6, UBALD2, SYT2, TNIP1, DBNDD2, SLC38A8, ANK1, CAND2, NEDD4, TMEM52, TNNI2, LRRC55, BOLL, MYLK4, MYOZ1, RRAD, UCP3, ANKRD23, NT5C1A, TP63, LPO, KTN1, TNNT3,
FLOT1, TFEB, PLA2G10, TMOD4, PARP1, CLCN1, GPR157, AGL, PPP1R27, SLC6A11, UXS1, HOXC8, TSTD2, CACNG6, MAP6D1, PPP3CB, FAT2, TCEANC, LMO7, DUSP13B, RBFOX1, CALM3, CREM, SYT3, LIN7B,
ABCC6, ATP2B2, MGLL, PDZRN3, SUSD4, ERBB4, CAP2, CACNA2D1, SEC14L5, SCN1B, MLEC, ATL2, RAD23A, KCNN2, LRRN4, MFSD6, HPCA, NAA11, GPD2, PINK1, ATG4A, ADCY2, SETD7, ATP8A1, GPI,
UCN, SCRN2, ZCCHC12, LRRC3B, GTF3C6, SLC7A2, CADPS, ARHGAP28, FAM78A, MYH1, RGS22, CTU1, ALDOA, KCNJ11, SPATA9, DKK4, IQSEC2, PET117, SLC37A4, PFKM, SEMA6C, ARHGAP39, MAP7D1, ASB16, LRRTM3,
TNFAIP3, GPRC5C, SLC25A25, FAM89A, CCDC28B, ASB4, PANX1, KHDRBS2, MSS51, FOXO4, AAMDC, CARM1, ITIH6, BCL7B, REEP1, CIMAP1D, USP28, PRKAB2, FER1L6, PCDHGA6, FOXD3, PHKG1, HSPB2, ZHX2, NEDD4L,
TPM2, UROS, LDHA, SLC36A3, SLC35B1, TMEM54, TP53TG5, SATB1, CNKSR1, MAP7, LRRC20, P4HA1, SH2B2, POPDC1, SARDH, HSPB8, HECA, GOLGA7B, INPP5K, MYBPC1, PRR16, TMOD1, SLC8A3, PLCL1, MYH13,
NEXN, KCNH2, STRBP, CXXC5, LRRC30, STAC3, CAPN10, KBTBD12, PLA2G4C, RBFOX3, BCL2L13, CKM, MYPN, BPGM, FGF13, RCSD1, FOXP2, CSGALNACT1, TSPAN15, SLC27A2, TMEM38A, POPDC3, PPP1R3A, RPP40, GAMT,
CALM2, TPM1, MID1IP1, SEMA4D, FOXE1, TOB1, TNNC2, IPO13, SOX6, ACTN3, KIF1C, USP25, ST3GAL6, FBXL4, DCAF6, MYADML2, JPH1, CASQ1, GHR, PKIG, ANKH, DPF3, BIN1, RNF32, FITM1,
SAMD12, ASPA, PGM2L1, PHOSPHO1, AQP6, ANO5, ZFAND3, CACNG1, FAM184B, FAM170A, MYBPC2, FHOD1, HRC, PHKA1, AQP11, KLHL30, SYNM, COBL, ZDHHC24, EEF2K, ARHGAP6, KCNJ18, TRIM55, CA11, B3GNT5,
RAPSN, HMMR, FSTL4, ANKRD33B, RTN2, GABRB2, SNTB1, PHTF2, MAPRE3, CDNF, DOK5, WNT9A, WNT4, MLLT3, EYA4, ZCCHC18, P2RY1, ZNF524, TXNL4A, PDE1B, SSPN, MLF1, TMEM182, KIAA1671, FRMD3,
TRIB1, PAK1, PACSIN3, CCDC69, SNRNP35, HHATL, ARMC2, ACSL6, XKR6, TMEM161A, CAMK2G, DUSP8, MSTN, AK1, INHA, RAB19, IFRD2, SESN1, FUZ, BHMT2, PEBP4, KCNJ12, RIC3, MYOD1, FAM20C,
CAPN3, PGM1, DTNA, HRAS, IL5, PDLIM7, FERMT1, PTGES3L, PYGM, PAX7, RNF43, PICK1, MACROD1, LDLRAD4, DES, PTP4A2, OBSL1, TMEM233, RNF150, MYOM2, CACNA1S, PPP4R2, HEPHL1, ACSS3, FAM47E-STBD1,
ADI1, SCN4A, PPM1L, PPP1R1A, PRKAG3, EIF4G3, RASL10B, GPD1, PARP4, TBC1D4, GAPDH, FAM47E, SLC6A4, UBE2T, SLC2A5, OLFM1, DYRK1B, P2RY2, STOX2, MRPL48, MDGA1, JSRP1, PFKFB1, FBXO21, SNPH,
PAIP1, PGK1, TSPAN7, WIPF3, LHPP, DEXI, BTBD16, RIMBP2, CTRB2, WSCD1, COL11A2, BRICD5, EMC10, ANKRD40, ZNF76, FBXO27, MAP3K10, SAR1B, NR4A1, DUSP10, PVALB, RNF123, FAM50B, POLR3K, B3GALT5,
MCHR1, DNASE1L1
